microRNA set: positive regulation of calcium ion import
Species: Homo sapiens
Database: miEAA, miRPathDB GO Biological process mature

microRNAs (1):
hsa-miR-223-3p
